Organism: Homo sapiens
Source: Gene Ontology annotations
Aspect: biological process
Evidence codes: IBA biological aspect of ancestor; IDA direct assay; IEA electronic annotation; IGI genetic interaction; ISS sequence or structural similarity; NAS non-traceable author statement; TAS traceable author statement

Genes annotated directly (40):
- ADCYAP1 (adenylate cyclase activating polypeptide 1): involved in, IDA PMID:23800469; IBA
- AGRP (agouti related neuropeptide): involved in, IDA PMID:15927146; TAS PMID:9311920; IBA; IEA
- CPE (carboxypeptidase E): involved in, NAS PMID:2334405
- ECEL1 (endothelin converting enzyme like 1): involved in, TAS PMID:9931490
- ECRG4 (ECRG4 augurin precursor): involved in, IGI with UniProtKB:D4A540-PRO_0000415564 (occurs in hypothalamus) PMID:20233222
- GALR1 (galanin receptor 1): involved in, TAS PMID:7524088; IBA
- GALR3 (galanin receptor 3): involved in, TAS PMID:9722565
- GLRA1 (glycine receptor alpha 1): involved in, IDA PMID:2155780
- GLRA2 (glycine receptor alpha 2): involved in, IDA PMID:2155780
- GLRB (glycine receptor beta): involved in, IDA PMID:8717357
- GNAI1 (G protein subunit alpha i1): involved in, IDA PMID:15331768; ISS (causally upstream of positive regulation of relaxation of smooth muscle)
- GNAQ (G protein subunit alpha q): involved in, IDA PMID:11024015
- GPR37 (G protein-coupled receptor 37): involved in, IDA PMID:16443751
- GPR83 (G protein-coupled receptor 83): involved in, ISS; IBA; IEA
- GRP (gastrin releasing peptide): acts upstream of or within, IDA PMID:8756537 | involved in, IEA; IBA
- HCRTR1 (hypocretin receptor 1): involved in, IDA PMID:26950369; TAS PMID:9491897; IBA; IEA
- HCRTR2 (hypocretin receptor 2): involved in, IDA PMID:26950369; TAS PMID:9491897; IBA; IEA
- NMU (neuromedin U): involved in, IDA PMID:10894543; IDA PMID:11027493; IDA PMID:15331768; IBA
- NMUR1 (neuromedin U receptor 1): involved in, TAS PMID:10899166; IDA PMID:15331768; IBA
- NMUR2 (neuromedin U receptor 2): involved in, IDA PMID:10894543; TAS PMID:10894543; IDA PMID:15331768; IBA
- NPFF (neuropeptide FF-amide peptide precursor): involved in, TAS PMID:10851242; IDA PMID:11024015; IBA
- NPFFR1 (neuropeptide FF receptor 1): involved in, IDA PMID:11024015; ISS; IBA
- NPFFR2 (neuropeptide FF receptor 2): involved in, IDA PMID:11024015; IBA
- NPPA (natriuretic peptide A): involved in, IDA PMID:19646991; IBA
- NPSR1 (neuropeptide S receptor 1): involved in, IDA PMID:15947423; IEA
- NPVF (neuropeptide VF precursor): involved in, NAS PMID:11025660; IDA PMID:18752651; IEA; IBA
- NPY (neuropeptide Y): involved in, IBA; IEA
- NTS (neurotensin): involved in, IDA PMID:11294867; IGI with NTSR1 (has input NTS; causally upstream of positive regulation of gene expression) PMID:21806946; IBA
- NTSR1 (neurotensin receptor 1): involved in, IDA PMID:21725197; IGI with NTS (has input NTS; causally upstream of positive regulation of gene expression) PMID:21806946; IBA
- NXPH2 (neurexophilin 2): involved in, NAS PMID:9570794
- NXPH3 (neurexophilin 3): involved in, NAS PMID:9570794
- NXPH4 (neurexophilin 4): involved in, NAS PMID:9570794
- QRFP (pyroglutamylated RFamide peptide): involved in, IDA PMID:14657341; IBA
- RAPGEF2 (Rap guanine nucleotide exchange factor 2): involved in, IDA PMID:23800469; IEA
- RELA (RELA proto-oncogene, NF-kB subunit): involved in, IGI with NTS (has input NTS) PMID:21806946
- SORCS1 (sortilin related VPS10 domain containing receptor 1): involved in, NAS PMID:11499680
- SORCS2 (sortilin related VPS10 domain containing receptor 2): involved in, NAS PMID:11499680
- SORCS3 (sortilin related VPS10 domain containing receptor 3): involved in, NAS PMID:11499680
- SORL1 (sortilin related receptor 1): involved in, IDA PMID:11294867
- UCN (urocortin): involved in, IBA; IEA

Genes annotated directly: involved in, IEA (21):
MC4R NPY6RP MC2R HCRT TACR3 MC3R PTH2 MC5R GPR139 GPR171 QRFPR TACR1 GPR143 NPS MC1R SCG5 NMBR PROKR1 GRPR BRS3 PROKR2

Genes annotated directly: involved in, IBA (38):
- CCKBR (cholecystokinin B receptor)
- CMKLR2 (chemerin chemokine-like receptor 2)
- CRH (corticotropin releasing hormone)
- CYSLTR1 (cysteinyl leukotriene receptor 1)
- CYSLTR2 (cysteinyl leukotriene receptor 2)
- GAL (galanin and GMAP prepropeptide)
- GPR149 (G protein-coupled receptor 149)
- GPR84 (G protein-coupled receptor 84)
- KISS1R (KISS1 receptor)
- LTB4R (leukotriene B4 receptor)
- LTB4R2 (leukotriene B4 receptor 2)
- MCHR2 (melanin concentrating hormone receptor 2)
- NPBWR1 (neuropeptides B and W receptor 1)
- NPBWR2 (neuropeptides B and W receptor 2)
- NPPB (natriuretic peptide B)
- NPY1R (neuropeptide Y receptor Y1)
- NPY2R (neuropeptide Y receptor Y2)
- NPY4R (neuropeptide Y receptor Y4)
- NPY4R2 (neuropeptide Y receptor Y4-2)
- NPY5R (neuropeptide Y receptor Y5)
- NTSR2 (neurotensin receptor 2)
- OPRD1 (opioid receptor delta 1)
- OPRK1 (opioid receptor kappa 1)
- OPRL1 (opioid related nociceptin receptor 1)
- OPRM1 (opioid receptor mu 1)
- PPY (pancreatic polypeptide)
- PRLHR (prolactin releasing hormone receptor)
- PTGDR2 (prostaglandin D2 receptor 2)
- PYY (peptide YY)
- PYY3 (peptide YY 3 (pseudogene))
- RXFP3 (relaxin family peptide receptor 3)
- RXFP4 (relaxin family peptide/INSL5 receptor 4)
- SSTR1 (somatostatin receptor 1)
- SSTR2 (somatostatin receptor 2)
- SSTR3 (somatostatin receptor 3)
- SSTR4 (somatostatin receptor 4)
- SSTR5 (somatostatin receptor 5)
- UTS2R (urotensin 2 receptor)

Genes annotated directly: involved in, IEA; IBA (5):
MCHR1, NMB, PDYN, PENK, PNOC

Further genes annotated to more specific terms (1):
- GALR2 (galanin receptor 2)

GO term: neuropeptide signaling pathway
A G protein-coupled receptor signaling pathway initiated by a neuropeptide binding to its receptor on the surface of a target cell, and ending with the regulation of a downstream cellular process.
Identifier: GO:0007218
Synonyms: neuropeptide signalling pathway
Parent terms: is a G protein-coupled receptor signaling pathway
Child terms with annotated genes: galanin-activated signaling pathway (2)
